# POU5F1 (part 1 of 2)

Organism: Homo sapiens
Source: Harmonizome dataset ChEA Transcription Factor Targets
Set type: transcription factor
Association: target gene-transcription factor associations from low-throughput or high-throughput transcription factor functional studies
Measurement: association by data aggregation

POU class 5 homeobox 1. This gene encodes a transcription factor containing a POU homeodomain that plays a key role in embryonic development and stem cell pluripotency. Aberrant expression of this gene in adult tissues is associated with tumorigenesis. This gene can participate in a translocation with the Ewing's sarcoma gene on chromosome 21, which also leads to tumor formation. Alternative splicing, as well as usage of alternative AUG and non-AUG translation initiation codons, results in multiple isoforms. One of the AUG start codons is polymorphic in human populations. Related pseudogenes have been identified on chromosomes 1, 3, 8, 10, and 12. [provided by RefSeq, Oct 2013] (NCBI Entrez Gene Database, 5460)

Genes (6008):
PDZD4, ADAP1, PALM3, EIF5, NMT2, GLI3, KCTD3, VPS54, PLXNA4, AHDC1, GTPBP3, FTSJ3, STX11, MAPK8IP2, RLBP1, SOX9, LAMC2, FAM53B, MOG, GRHL3, BHLHE23, CD47, SLC30A1, ZFPM2, EGR3,
JUN, RAI14, VCF1, LINS1, KATNAL2, AGPAT4, PBX3, SHLD2, RIT2, DNAJC4, FOXB1, TMEM151A, TGFBR3, OLIG1, H1-3, IL20RA, TSNAX, BCAR3, PSMD9, COX5B, CARD9, PSPN, LIMK2, RPL21, ABTB3,
PPP3CA, TMEM222, NXPH3, MTMR2, SRCIN1, CTNNB1, UQCR10, TKT, SNTB2, NSD2, MEI4, MC1R, LURAP1L, DAP3, BUB1, ZNF512, KANK2, FRS2, KCNK12, BAZ2A, CERKL, VPS26B, ARCN1, TMEM101, SPIRE1,
HMGCR, DIP2B, CBY1, PPP2R2C, MPZL1, CNTD1, CRP, EPHB1, PATE2, ADAM9, PPARGC1A, TSLIG3C, TAPBP, ANKRD44, CFP, FZD1, TEAD3, ATP5MC2, RPL14, EIF2B1, ETV1, RAPGEF5, ADORA2B, YOD1, GOT2,
EPAS1, SLC10A7, DIAPH1, BAIAP2L1, ZC3HC1, KCNJ6, USP7, PROK2, ZFP41, KLHDC2, CASQ2, AGPS, SOBP, H4C12, CDK12, GSTA3, UBE2H, FLCN, CHRM4, MACROH2A2, MAD1L1, PAPPA, PARP6, CNPY1, REXO4,
GPA33, RNASEH2A, DDX39B, WBP1, LAG3, TRIM8, AGTPBP1, TIMCC, LRP10, RUSC2, NDUFS3, JUP, SMARCD1, PDSS2, MAVS, ASAP3, TMEM179, AK3, SF3B5, KIAA2013, ARRDC2, TECRL, LENG9, TMEM135, DNMT3B,
CNGA3, BOLA3, C1R, RTP2, ZBTB40, RPS6KB1, NDUFA13, SLC6A9, CYBC1, TRUB1, APOF, IFT56, DCLRE1C, EPHX2, CCR6, LRFN5, PBK, DUSP5, GSN, EXTL1, ATP4A, HCRT, ATP6V1C1, WT1, GJB4,
H3C2, PHOX2B, FAM110D, NPY6RP, BCS1L, MTCL1, NLRC3, TBC1D15, INO80C, CFAP20, PPIG, EEF1B2, PEX1, GGT6, TNIP2, TECR, CACHD1, SUMO3, AURKB, CD82, TNFSF12, SRR, SLC25A19, IER3, TRIM5,
ABL2, MRPL48, KLF5, GPRC5B, KLHL34, MID1, RAB29, KAZN, FHOD3, INPPL1, PPP1R15B, GSAP, PROX2, TEX19, PTGDR2, H3C7, SNRNP70, CEP164, RPS21, DLGAP1, DUOXA2, PUM1, UCHL1, SPRED1, ZDHHC14,
HMGXB3, PCDHGA11, CAPN5, GSE1, DCUN1D2, LY96, MTHFR, DNAH8, PGPEP1, MYBBP1A, NEURL1, TNFSF12-TNFSF13, NCEH1, ENO1, NOPCHAP1, GDE1, ZBTB45, EP400, H2AJ, NOTCH1, CSTF2T, OR2M2, PCYOX1, SPRING1, PEX6,
MOGAT1, CAMSAP3, TMPRSS5, NCBP1, HOXD11, E2F5, TAAR5, GGA2, SEMA6A, FAM234A, LEO1, MLLT11, CIMAP1A, ID3, SETD1B, CSN3, BEND5, MDK, ART5, SLCO4C1, HOXB4, TM9SF3, ADAMTSL4, RPL13, PCDHGB7,
RTN4, HECA, IQGAP1, TCF7L2, FN1, MEOX2, SPAG6, ABCF1, PPP3R1, ACSL6, PYCR3, PRSS30P, MAPKBP1, GBA1, WWP2, PHLDA1, ADCY1, ZNF496, PIK3R3, SDK1, MRGBP, PIM3, PHIP, FBXO40, AURKC,
RAVER1, CTSA, POLD3, RDH13, DBF4, RIPPLY1, CIPC, GATB, TMEM151B, TAFA4, NFATC2, PCDHA11, FGF19, PTPRU, SLC6A4, SEC14L1, SLC6A15, ARMH1, RBM4B, PCSK1N, SURF6, MREG, RBSN, RPS10, ZAP70,
SLC5A7, ZSCAN21, MAGI1, MRPL13, ETS2, OLFML2A, WASF2, NIT2, ECE2, ACTR6, LHX1, SERINC5, SP8, NUDT7, CCDC28B, TBC1D22B, C21orf91, N4BP2, OSBPL3, RPAP1, KCNT2, ATF7IP, HDAC9, DNAJC9, EPB41L4A,
GTF2B, E2F3, PRAMEF12, NOL12, MVB12A, NMNAT2, YBX3, MATCAP1, WDR5, NAMPT, SKAP2, TSC22D4, PCDH1, ELMOD3, CITED4, TIAM1, BPGM, SRGAP1, CKAP2, RBM12B, FBXO9, DPYS, LAT, RAB3IP, PPP1R17,
TP53INP1, GCLM, TIMM21, ARHGAP11A, PHF8, DDX18, KIFC3, ARL6, NOL3, C1GALT1, CMBL, LIM2, ARHGEF10, SLC38A3, WRAP53, ZNF613, MYCBPAP, CAPN2, HDHD3, LANCL2, CCDC88C, PCNA, SYNE2, RAB6A, SYNPR,
EXOC3L1, HNRNPA1, PLEC, WDR44, GRIN2A, CFAP95, RHEB, C1QA, WBP1L, ACKR4, PRAP1, MAST2, TMEM234, NEUROG1, RPP25, ATP5IF1, C20orf96, LYZL1, CTDSP2, ZBTB33, MFSD11, ABI3, STEAP2, ATP6V0A4, FZD7,
ZZZ3, WHAMM, TIMM23, DCTN2, TFAP2E, C3orf38, PALS1, URM1, PRKAA2, PIK3CD, SIX4, MAP2K5, EWSR1, EPOP, HEXIM2, EEF1AKMT1, MRPS35, ST14, GPRC5C, IGF2BP1, CRABP2, RUNX2, ZC3H6, SYNGR3, ATP9A,
GEMIN4, SH3RF3, KATNBL1, GPR108, MAP3K12, RRP1B, DRG2, ATRNL1, TJP3, DHRS4, NOS1AP, RIOK1, EML1, G6PC3, PDE4D, MRTFA, UHRF2, NAB2, RIMOC1, MYEF2, AOC2, UBTF, AHR, LGI2, NT5C3A,
SYPL2, SMG8, CASP3, ZFP69, SLC3A2, CSDE1, TTC24, INO80E, ACOX3, DDOST, FIRRM, ZNF839, PSEN1, RHOF, TMEM39A, ZMIZ2, LONRF3, SNRPN, HLTF, MSH2, ASTN2, TBXAS1, RAF1, SEC22B, EXOC2,
H4C6, TRIM7, RAB8A, AQR, KLF8, LCMT1, CNOT11, RPL31, GADD45A, SAMD12, STRA6, SLC16A13, NPLOC4, ALOX15, SNX4, SYK, SPRED3, SLIT1, TTC5, NDRG4, ZCCHC7, GDPD1, CD180, MCIDAS, IFITM3,
CNOT3, BDP1, AQP9, BORCS6, ITPKA, C1orf159, ACTC1, JAGN1, ORMDL3, GRIK3, CAPN1, ELOC, DPYD, RFNG, NDUFS7, SPACA7, SLC4A9, RAD51D, SLC22A12, REEP1, MAP3K7, CDK20, ELL2, GALNT3, CHRNA5,
MGAT4C, ZNF260, RAB4A, TOMM20, FAM209B, ARMCX1, FA2H, NUP88, CCNE2, RPS19, CGA, LGALS9, MINDY1, PDK4, RALGDS, ZBTB24, MIB2, PTF1A, KDM1A, ZNHIT3, NIF3L1, NHSL1, CLPSL2, MTA2, GATAD2B,
DPPA5, PHACTR3, PFN1, CIRBP, SPACA4, ANKRD13C-DT, PDS5A, DCUN1D3, PLPP3, H2BC9, KRTAP19-6, BANF2, UTRN, PROZ, SLC44A4, TFDP1, POU2F3, PEX14, WDR75, RHOU, CAMK2B, RORB, TJP2, SKOR1, ZNF24,
IFITM5, RPS8, FMNL2, OTUD7B, THAP2, SKIDA1, CCAR1, REX1BD, RGS20, NQO2, TNRC6A, STAM, POFUT4, WDR70, SLC61A1, TFPT, MYC, AKT1, CCL25, SELENOT, SLC9D1, SENP1, UIMC1, TBC1D8, MKNK1,
CHMP5, MCF2, VGLL1, COQ3, LRRN2, DDX54, ATXN7L3, POLR2E, RARB, PCDHGA6, PRPF38A, ORC1, FBXO2, RPL37A, PAPSS1, VPS50, DLG1, ATCAY, FLOT1, DDB2, ZFP36L1, GPR155, ZC3H8, SLC25A12, PAX1,
MRPL44, B3GNT4, AMER3, PLA2G15, EVX1, EMG1, JRK, LY6G6D, ANKRD37, CAVIN2, ZBTB39, MEIS1, TIA1, H3C8, ARHGAP26, WNT8A, PLA1A, HPCA, ZNF428, CTTNBP2, KIF15, PRKRIP1, ZBTB17, LY86, KDM2B,
EBF2, SPC24, KIF21A, RAD23B, DSC3, DDC, LPIN3, BST2, SLC16A2, ADAMTSL1, CNEP1R1, SPRY1, GLIS3, SP3, EIF2B4, LIMK1, AK5, TAF4, AUH, PHAF1, PPP1R9A, TCEA1, MED17, CENPM, GNG10,
PDCD2, GLIS2, MIGA1, CLOCK, KMT5C, SIRPA, CHIC2, IGSF8, SEPSECS, UBE2I, AP2A2, SLC45A1, RPL18, UBE2B, NR2E1, PARP2, SFR1, KIF5A, GTPBP10, GIMAP5, SETD7, VOPP1, LYSMD3, ZNF585A, APOBEC3G,
MRM1, UNC13A, ABTB2, BCAT2, DMKN, SLC23A2, TEX11, HIC2, NEURL2, CD38, ENTPD1, SLC8B1, DPYSL5, PDE6A, H2BC6, SLC29A1, DPAGT1, NOP56, SOX12, TEP1, PGA5, KIF2C, CAPZA2, RFX1, TIPRL,
TNRC6B, PCNX3, FOXC1, PANX3, VANGL1, ACOX1, HAL, CDKN1A, PPM1E, CPED1, ARID3B, TP53, STARD13, ATN1, UCHL3, KLHL4, PRDM16, ENO3, MMP23B, HDLBP, GRIA4, MAP2K3, F13B, OSER1, ANAPC16,
NUDT4, FYB1, ANK1, C1QL2, GABRG3, AMT, VIRMA, RALGAPA2, EDN2, RPS11, ZMYM6, ZNF665, NSD3, TULP3, GIPC1, UBE4A, ZC3H7A, ZBED3, CTSW, CCDC127, NDUFV2, TMEM91, ARID1A, EPPK1, POLR2A,
PNP, ARL4C, EXOC3L2, TEC, GPC3, DDIT4L, ALKBH3, ZNF316, MICU1, TAAR8, SEMA3D, PGAP6, ZBTB41, ZC3H11A, ALDH9A1, TRMT112, TACC2, MLF2, PLP2, SPATS1, MAP3K3, PRDX1, CBX1, LDLRAP1, ZDHHC19,
KAT7, TAF5, CLNK, NKX6-2, TCF20, SULT1C2, KPNA2, SH3KBP1, CLNS1A, ACTL6A, XKR5, SMIM12, ANKRD34A, MED22, ROCK2, REST, YPEL2, DDIT3, CDK19, PLA2G10, MCRS1, H2AC15, ABCA4, ASCC1, THUMPD3,
ATP5F1E, USP8, MANEAL, TRPM7, ACOT8, METTL15, METRNL, TWNK, RIF1, MESP2, STIMATE-MUSTN1, PPP2R5B, INSL3, HSCB, CD300LD, FTLP3, MOB4, HEBP2, CA12, ZFR, SORBS1, DPP4, ASIC5, MZF1, TPBG,
GMPPA, GEMIN5, NDUFB3, RANBP2, YRDC, LGTN, RPL36, SERF1A, CITED2, VEGFC, ZNF354B, RADIL, PSMD12, NSA2, COA7, SNRNP200, TAS1R1, INTS1, WDR31, SLX4, TAB1, PRRX1, TNR, SKIC2, ACTN1,
NHLH2, SBSN, BCL7B, CABLES1, TMBIM1, ETV4, HMGXB4, PHF13, MTVR2, AEBP2, DUSP6, DENND5B, MRPL49, MAFA, ZNF786, IFRD1, DNAJC3, SLC25A1, HES3, PRDX6, NKX2-5, IGDCC4, ELFN1, PRX, DHX33,
TMEM217, LENEP, LIF, PTPN2, GNAS, PARN, CPT1C, RBMX, TRNT1, TSACC, MAPK1, NXN, MPHOSPH6, PRKCA, HOXC13, MEPCE, YES1, ANKHD1, KLHL15, EBI3, HORMAD2, H2AZ2, ZNF710, GSX1, SLC12A1,
MAML1, CARD11, TOMM6, ST6GAL1, EMC9, AGER, FAM91A1, PLA2G4E, WNT5A, TRIP10, EHMT1, FOLH1, DKC1, CFAP210, FASTKD4, TXNIP, CSPP1, CEP170B, POMK, UNC119, TMEM132D, HOXC6, CENATAC, TMEM87B, TRMT61A,
CEP41, IL17D, AVPI1, SLC4A11, STIM2, KIF14, CCT7, TRA2B, EPRS1, NAT2, RUVBL1, SEC31B, FNDC1, ACSBG1, HAND2, SPATS2, RPLP2, SLC1A3, MSC, UQCR11, NGDN, CDK1, KIF18A, SLC44A2, CHD7,
MAPK4, SESN2, KRT12, PIGQ, WEE1, GCK, NWD1, UQCC1, IBTK, EGLN3, ORM1, MAP6, ACP1, MRPL4, ID2, ZDHHC20, SIX3, NIBAN3, TDH, DFFB, ARRB1, GRB7, IFI30, TMEM185A, POLD1,
EPS8L2, HOXD13, FHIP1B, MIER3, TLNRD1, HSPB8, NF1, CCDC157, POLR2D, MAP4K1, LDHAL6B, PDLIM3, RPL3, HSF2, ZMYND15, BPIFC, DGCR2, TRIM31, GIT2, BCL11A, OGDH, ADGRV1, HIPK1, PLA2G2A, SAP30,
PPP6R2, YPEL5, TOR2A, EXOSC8, ZNF277, ROMO1, H3-3B, PGGHG, SOX21, PCBP1, DNMT3A, PER1, NRBF2, NDUFV1, COXFA4L2, KLF12, PNPLA1, ERBB4, FITM1, LACTB2, SKIL, CDC14B, CCDC126, ZNF219, LMX1A,
FBXO5, H2BP2, MANBA, BCL2L12, TRIM36, NT5C2, TWF2, MYCL, POLR3B, ZFAND1, LDB1, FGR, FKBP8, ZNF707, PCDHGC4, ATP6V1G1, MAPK8IP3, CBX5, TOR1B, RNF182, LRRN1, LRRCC1, TANC2, MYLK, SRSF4,
TBP, VSIG2, MCUR1, SRGAP2, RPL29, SRP14, KBTBD3, ATG3, NUP205, RBM45, APOBEC2, DLGAP5, RANBP6, ARVCF, SLC20A2, TNC, COMMD3, NEMP2, DPYSL2, GLDC, KBTBD4, MANEA, PITPNM2, ECEL1, LYPD3,
NR5A2, FZD5, ENPP3, PWP1, PLEKHM1, CDH13, CA4, CR2, B9D1, FTL, CBFA2T2, NSG2, KCNAB3, CDIPT, ANXA6, COMMD8, WDR36, ALKBH2, SELENOP, SLC37A3, ZEB1, CRIPTO, EIF4E1B, ARID2, GCKR,
KCNMB2, FAM53A, AGBL5, PPA1, PRSS8, CCP110, CHI3L1, TMEM229B, GEMIN6, COL12A1, SMCR8, KRT4, KXD1, LHX2, VPS8, ZFR2, CRMP1, OLIG2, ITGB6, OGFOD1, NHSL3, TMEM139, GIGYF2, UCP2, NID2,
IL10, ITGA3, VEZF1, RDH10, PLIN2, SEPTIN11, FBXL6, GSTCD, KLHL27, HELLS, KLHL14, ATPAF2, RHOH, TNFSF13, ZNF566, C12orf57, MIGA2, GATA4, TBC1D24, ZNF608, C6orf120, IRGM, MACO1, H2AC25, KCNG4,
EIF3A, NHERF2, GRIP1, SGK1, LEFTY2, TUSC1, DCLRE1B, PPIL4, NDEL1, TBCD, RALB, HSPB1, GBP2, PKN2, ISL2, GNG7, NPHP3, NUCLEOLIN, AKTIP, OXR1, ATXN2L, DNAI4, DUSP10, CLDN5, TCAF1,
RUSC1, HECTD3, GORASP2, CD2, ZYG11A, NEBL, AOC3, ARHGAP23, SLC35D3, ESYT1, EYA1, ZCCHC8, FERRY3, NOL9, PIK3R1, CFL1, ZRANB3, MORC2, SEC23A, VPREB1, BMPER, ILDR1, HADH, LETMD1, ZNF263,
FEZF2, RCN1, CDC50A, FNDC3A, H2BC15, KDM5C, SMIM15, ANKRD40, LEF1, NKX2-2, LOC100130301, NFKBIL1, RPE65, ATF6, PDE7A, PLCB4, ROCK1, ASPA, H3C12, ZBTB16, ATP9B, FXR2, CHRNA1, CLASP1, SAP18,
MZT2A, KCTD9, FARS2, BOLA2, RHOBTB2, EYA3, PDIK1L, FLNB, ZBTB4, RHOT1, CDCA5, RHBG, TBX20, MYB, MYO18A, CIB1, PRAG1, LAPTM4B, TEX2, GOLGA6A, TSHZ3, CALN1, TRIM24, RPS18, DUSP4,
PAWR, EXOSC4, ZNF48, SFXN1, CBR3, KLC1, APPL1, VCAN, LASP1, ZNF689, RIPK4, SOX7, GARIN5A, FAM3C, FGF20, PSME4, SEZ6, KDM4C, MRO, CHST10, CCDC141, DENND2C, NLGN3, TMEM107, ANKRD26,
NPSR1, IL17RE, PDE1A, KLHL21, MAP4, KPNB1, OR5A1, QKI, PHTF2, KMT2A, NMUR1, CLXN, ABCA7, MYCBP, EBNA1BP2, ANK3, MAN2C1, HEMK1, MBD1, MLXIPL, MTARC2, TSLIG3A, SLC25A20, TRIB3, SLC35F5,
POLR1F, TMEM17, UGT1A5, CYC1, TXNDC11, TRH, GABPB1, PUS10, SLC41A2, VMA12, YIPF2, INTS14, STMN2, NF2, GPN1, FAM229B, TCIM, NFE2L2, PIH1D1, UPRT, ABHD11, FGF3, PRR14, EXOSC9, ADIPOR2,
ASTN1, G2E3, GPR75, PIPOX, SACK1D, DUT, HSD11B1, PPP1CB, TAF8, EPHA7, CENPO, PRRG4, ZNF280C, IFITM2, CLCN6, ZIC1, ANGEL1, RFK, YBX1, BCAT1, RPS24, PAN2, MON1B, RCAN1, POU4F2,
ZSCAN26, FZD8, KIRREL2, TOMM40, FBXO27, PSMC2, UBE2L3, NUP133, EVC2, COA4, CAMK2G, IVD, ESRP2, ALOXE3, MYT1, PHACTR1, PRKCE, SWAP70, SEMA6C, LYN, PDGFC, DDX31, UPP1, FOXN3, DDAH1,
PTK2B, SKA2, PAFAH1B3, WSCD2, HYAL3, NMU, TRIM22, TRMT44, L2HGDH, HTR1B, SPEN, TSPAN11, KLHL24, PRRC2A, HIRIP3, LY6G6E, RHOA, MTHFD1L, ANKRD1, POLR2M, PSME1, VKORC1, DHX35, DHDDS, RPL32,
CRYBB1, FER, RPL6, CALCA, SRI, LY6E, ADAT2, SOCS2, CCDC138, TRIM72, CPS1, VPS11, ALDH3A2, TM9SF4, DUOX2, KDR, SPNS1, ESPN, SLAIN2, PITX3, HDAC5, MYOT, CACNA1C, RPS17, CIC,
MPST, SPEF1, CDK5R1, TNFRSF8, EPB41L3, MTCL3, CKS2, CELSR2, MRGPRX2, HPCAL4, TDRD5, DYNC1LI1, ZKSCAN3, HDGF, IFT172, MRPL43, POMGNT2, AGAP1, PIP5KL1, KCNIP3, FAM180A, ACTR3, CHRD, NOAZFP, CALD1,
IRF1, BHLHE40, HNRNPD, CNOT12, NFE2L1, SLC44A1, ITGB3, DSTYK, GCHFR, CNTN2, KPNA3, CDK5R2, CHD1, METTL26, NNT, PLAUR, INO80B, FREM2, CRISPLD1, COBL, DHX40, TSPAN14, CRYL1, P2RX2, SLC35B2,
CARM1, INSL6, TMEM69, STAT2, PCDHGB3, ZNF250, MED1, SOX17, APH1A, CXXC1, ARF6, FGF1, LMBRD1, FGD5, PHF21A, FBXL5, FRRS1, RFX5, ANLN, PTGR2, RAPH1, CCN1, ARL6IP6, DCAF10, DUS1L,
TFEB, BCL2A1, NFIX, HOXA4, C6orf118, SLC38A2, ACBD4, GBF1, SPOP, OXCT1, CYB561A3, QTRT2, DYNC2I2, SCRN2, WSB2, KANSL1L, CSRNP3, RCC1L, SLC52A3, SKP2, KIF13A, DUSP3, ST7, TMEM138, SMARCAL1,
GNB1L, BRME1, CXCR4, SLC38A1, CASQ1, SLC16A6, FAM120B, CA2, METTL17, PCDHGA12, OAS3, MPZL3, TUBG2, HRC, NUP107, EIF5A, H2BC7, STK38L, TRMT1L, GDF7, PCF11, MSTO1, MPDU1, METAP1D, INPP5D,
CDIP1, RNF31, GNPNAT1, RAB38, CHEK1, SNRK, RPP14, CDS1, KCNK1, TULP2, GAS2L1, POU2F1, TYR, JAM2, EFHB, BABAM2, TMEM198, RUNX1T1, TLE4, CINP, MOAP1, FOXH1, SLC44A3, EPB41L5, EGFL6,
CTNNA3, OR52A5, NT5DC3, VASH1, PLD4, NECTIN3, SORCS1, CELA3B, MCM5, CYP26A1, ZNF570, STK35, PSMB3, RFC1, PMPCB, TNPO1, CAPNS1, GIPC2, CALCOCO2, TMEM39B, PPP2R3A, PHGDH, C16orf78, CCDC158, CREBL2,
MRPS31, DNLZ, MTF2, PTGER3, FRYL, ZFHX3, TRAF3IP2, SMAD6, ATP11A, SMOC2, IRF6, ST8SIA4, FNBP1L, STK38, DYNC2H1, G0S2, ARHGEF18, PROCA1, HSPA1A, GRIA3, BCL2L11, CEP295, ZNF513, CAMKMT, ADAM5,
ZNF750, HOXB7, EZH2, STAT3, NSUN2, CD9, CBARP, PDE4A, SUGP1, GABRA5, STOML1, C2CD5, NFS1, FST, VPS72, TMEM140, ISG15, OLFM2, C11orf91, TOB2, PCDHGA1, FZD10, NARS1, EXOC7, ST6GALNAC4,
MRPS18C, ZFP82, SFPQ, NOP16, CDKN2AIP, RTP4, NRXN1, USP43, DRC8, RTTN, DPM1, TEFM, PDE6D, TMEFF1, TOP3B, PLXDC1, LDLRAD4, GRIN2C, CD109, GLI1, SIPA1L1, PRDX5, PTGIS, NOP14, RABGGTA,
IPMK, ARFGEF3, CUEDC2, RAB13, YWHAQ, USP27X, EIF4G3, ZNF91, AKAP12, GGN, NFATC4, YBEY, NUDT3, CCR7, MFAP1, METTL18, JAM3, DTWD2, TPX2, SLC25A37, ZNF597, DCTN1, ARHGEF26, ZBTB20, NT5E,
CALM1, GBX2, DALRD3, RPL7A, ESRRB, CDCA2, VEGFB, ONECUT1, PAFAH2, PRPF3, LIPH, FAM114A1, PTCH2, ZNFX1, TUBA3C, GTF2H2, OLFM3, TTC9, LRRC46, POLE, REEP3, FBXL15, COPS3, TMC5, SAA1,
CASP9, SLX4IP, FABP3, SLC25A31, TST, ZC3H12A, KCNN3, CDK7, STAT4, ANP32A, RAD51, SLIT3, POLE3, RASAL2, STAMBPL1, C8orf58, ERP44, ENPP6, TBCA, H2AC17, HOXB3, TM7SF3, SLIT2, PRIM2, INF2,
HES7, RAD21, MRPL21, SUSD6, GLUD1, MAP7, NELFA, IRS1, DHX38, RTL6, SGO2, ATG2A, TSEN54, HOATZ, TLR6, TBL1XR1, PREP, TOP3A, IFT81, C1QL4, PUM3, FRMD6, NTN3, GMPR2, ANKMY2,
MRPL38, HAGH, MBP, MCM10, CD68, MAK16, CARHSP1, RBMXL2, HACE1, MBD6, MRPL10, RMP64, VTI1A, CASTOR3P, PEDS1, FAAH, ZIC4, PHF12, KANSL3, MB21D2, IMMP2L, CUL2, KCNMB4, ZNF616, CDC27,
FLI1, DNAJB5, SAC3D1, VTA1, HBEGF, SART3, VGF, DMXL1, PLEKHF1, ACY1, C11orf52, EIF4A2, ZBTB18, DDX52, RAB1A, MXD4, OR52M1, TICRR, ASB14, SCAMP3, MGME1, PPP1R16A, ZNF646, PDCD6, NAIF1,
EOMES, PDCL, DENND1A, RPS26, SNX13, HSD3B7, HAPLN2, MAP3K5, LINGO1, MAS1, DZIP1, AKR1C3, RNF24, BORA, IPO5, AMMECR1L, STMN1, NLRC4, ALDH4A1, BPTF, RACK1, NCS1, ZBTB44, NUP155, TMEM79,
KIFC1, CFC1, PLEKHG3, CDIN1, TGIF2, DUSP13B, CYP27A1, MZT1, SRMS, PPP1R12B, XRN1, TNK2, COX8BP, TMEM154, HAPSTR1, CCDC160, LRIG3, FNDC10, SBF1, SPECC1, TSC1, FNDC3B, FMC1, CRELD1, APOC4,
STUM, SERTAD1, FGF4, PATL1, GAS7, NUDT21, TMEM126B, EPHA2, MRPL51, CHMP2A, SLIRP, RBL2, TGM2, PPP2R2B, LSM4, UFM1, NPTX2, AFG3L2, PRAF2, XRN2, LHPP, NPHP1, FBXO46, ARIH2, KDM4B,
SDF2, AGPAT2, SF3A3, CD2AP, H3C4, ZNRF1, GANAB, NDC1, OR51A7, RAB2B, GRM4, PDLIM7, HOXC12, BBS2, ARHGAP32, RAB7A, KCNH1, PHPT1, ASXL2, DMTN, SUOX, GOLGA7B, TMEM63A, RPRM, SYNDIG1,
ALDH16A1, ATP1A1, INTU, STXBP4, IRF3, BMAL1, ZCRB1, CAMTA1, PBDC1, RPF2, ZNF729, POLM, PRPF31, GOLGA4, PPIH, ASB4, SRP9, EXOSC6, JAK3, KISS1R, TP73, PAG1, SYT10, ARMC10, SPR,
MRPS18B, GRM6, PIK3C2B, LGMN, PF4, TM2D3, SNRPG, NELFE, RALGPS2, CCDC14, TUBD1, TAL1, PDZD7, PIERCE1, PIKFYVE, ZDHHC6, MCAM, LYPLAL1, BIRC2, EML6, NDUFB8, SMARCA4, ZNF205, GOT1, QRFPR,
INVS, ERLIN1, NCAPD2, ASCL2, TMEM60, GATA3, PARP1, RAD18, BANP, CORO1B, BFAR, ADK, CRYBA2, NELFB, ALOX5AP, RNF135, NIBAN1, STK25, PHOSPHO2, MXD3, SRRM2, HOXB9, GAP43, TFB2M, UBA2,
FLVCR1, CIDEA, AIRE, KNOP1, DYNLT5, PCDHGC5, CD24, ZNF706, BMP7, BRINP2, PNPT1, SRRT, BARD1, ACOT9, RAB11FIP4, CD14, UBR7, PITX2, SIX1, GPR141, NKX2-4, C9orf43, PTGER2, EBF3, PELP1,
GLRX2, HS3ST3B1, TRIM26, FIMP1, DMAC2L, SRP54, CGNL1, DGKH, XKR7, KDM6B, RND3, RGS3, NUP93, L3MBTL2, CUL3, TTC3, MAP1LC3B, DUSP12, SLC16A9, KCTD4, SRSF10, DTD1, CTCF, DLX4, NUP35,
UBXN4, TXNRD2, BLOC1S1, H4C8, JADE2, SLC7A5, KAT6A, MAP4K3, PSMG1, BST1, FOXO1, EPHA3, RMND5B, SLC26A5, SRSF11, CDH6, CCDC171, LTBR, SNX20, SULF1, ERMARD, TMEM231, RELL2, MN1, BAG6,
BAP1, PRODH2, VAV2, TMBIM4, FAM110B, COPRS, MTERF3, GIMAP1, TTC39C, SLC24A2, MTTP, TRIT1, PIGP, GCAT, ATP8A2, DERL3, TXNDC12, H2AC20, ALPK3, TSEN34, CCT6A, EFNB3, SOX15, INHBB, NFU1,
AANAT, NEGR1, MYO1E, KRT222, C2CD2L, KCNK4, DNAJC22, PACS1, SLBP, GNAT1, SHOX2, KIAA0319, CD274, LZIC, RNF32, CTC1, MED21, PCGF2, HMG20A, LGR4, HS3ST2, MGAT3, NBR1, SYNCRIP, ATP5F1B,
NEK4, TBC1D7, CD200R1, DNAH14, HSPA2, ECHDC1, SALL4, CLIC1, ARHGAP45, AFF1, TUBA1A, OSBPL9, LRRC27, CPT1A, IGF1, MTG1, NKX3-2, TMT1B, TRIP12, RTN4RL1, KIT, PARG, ATP5F1D, COPS4, NGFR,
EIF2B5, RPL36AL, MTUS2, GOT1L1, ZNF317, SUGP2, FAM219A, LRCH3, TMEM132C, DEDD2, NFKB1, GNB4, UBAC1, SNRPD3, AXIN2, LRRC2, PTPRS, ARHGAP5, ATP6V1G3, METTL27, PREX2, CCDC180, PCDHGB6, COL4A6, POLG,
TTF1, C3orf70, BHLHA15, PADI1, ZNF79, RFC5, RTP3, UBE4B, RABGAP1L, MVB12B, MBD3, PPDPF, TNRC6C, AMER1, PCLAF, IMPDH2, BDH1, BMPR1A, PLCL2, MCTP2, FUS, CD160, SSRP1, PARD3, SNX17,
GADD45G, PTPRB, SMG7, AWAT2, TPM3, EDIL3, SRP19, CARD10, DYRK3, RPL5, ADAM2, OCM, ZKSCAN2, ABCG8, NAA40, TDP2, SH3GL2, SMCHD1, STX18, TTLL6, EEF1A1, MAPKAP1, SHPRH, POPDC3, ACSL3,
THY1, FMR1, GSK3A, QTMAN, RXRA, LYRM1, PROX1, ADCK1, WNT1, ETFRF1, ATP6V1B2, SCPEP1, DRC4, VANGL2, HOXA1, PTPN21, CROT, SGMS1, ZNF142, KCTD5, SRD5A1, TRIB1, BCL6B, KRTCAP2, ZNF394,
IFI35, LBP, HSPA5, MXI1, POLR2J, CACNG2, UNG, SOX11, PRLHR, PHF6, GLS, ARRDC3, RNASE9, LUC7L3, SLC12A9, SLC35D2, PPP1R35, CAMKV, CENPV, CHST5, PDPK1, ETAA1, AKR1B1, LTO1, PIK3R2,
SUPT3H, TMEM70, PDYN, TMEM51, SCN2A, ULK1, RXFP4, USP28, AGGF1, AZI2, SP1, SLC38A8, PYCR2, CLDN19, RNF44, HMGB3, ZDHHC8, TSSK3, NOA1, CENPU, TMEM47, QPRT, ZFP36, SEC24A, MYO1G,
LMNB1, OR8D2, GPIHBP1, NRIP1, CORIN, MAGED2, SELENOK, IFT46, UTP14C, NAT8B, SDCBP2, KIN, CYP4F3, DNAI1, PSD3, CACNA1D, CLPP, NXPH1, HINT1, IFIH1, DDX42, ZNF182, TAS1R3, TCEAL8, GAL,
SF3B2, PJA1, TMEM38B, PHB2, SLC26A1, THUMPD1, ZCWPW1, RNF115, ITGB8, SLC35A5, CACNA2D1, COLGALT1, PIP4P1, SH2D4B, IFT52, RELL1, EFL1, GCC1, GPR107, TRERF1, CCDC6, BCL6, DDAH2, SAMD7, CRLS1,
RXFP2, NRDC, DSTN, SLAIN1, TMEM26, FOXD1, AKR1B10, DAB2IP, PARP16, NR2F2, FNBP4, PRKCD, ZNF175, EIF4G1, CARD14, KDM5B, CHPF, UBXN2A, AARS1, CC2D1A, DYNC1H1, ZFHX4, ITGB3BP, CCNA2, MMP11,
DPYSL3, RPA2, GSTA4, AMDHD2, GABBR1, MTSS1, PREPL, COL18A1, ABCF2, RNFT2, S100G, ACTN2, CDH7, GABRR2, FMN1, NAA35, ZNF146, TSHZ2, ETV3, SMARCD2, MRPS16, PLEKHG2, NSL1, DYNLT2, JKAMP,
AUP1, MAU2, TMEM54, NSMAF, ZNF569, MYH9, NRAP, HS6ST1, SPPL2B, PHF7, ABI1, FUT9, GABPA, NOD1, LEKR1, HMGB2, PLXNA2, UXS1, CLTC, CC2D1B, LRRC25, HOPX, TMEM232, NCAM1, AFG3L1P,
ASCC2, DKKL1, PLEKHF2, RAB5B, TIPARP, CALR3, SUGT1, TTC14, UCK1, YJU2, PLVAP, CD96, EIF4EBP2, SESN3, AASDH, PML, NUDT19, CTDSP1, IDH1, KLF3, DDX17, FOS, NAP1L1, TMEM176B, SLC17A9,
LSM14A, PLA2G2C, MRPL30, CES1, ZBTB8A, PARP14, H4C16, CKB, THAP11, PCCA, SLC4A8, ZFP14, PNISR, BAK1, NVL, ST3GAL4, NR1I3, OTUD7A, PM20D2, F11R, P4HA3, ORAI1, SLC39A10, PRKDC, CFB,
COQ5, MTUS1, NOL7, RAD23A, LCN2, MYF6, MINDY2, GPR139, NKX2-3, RPL9, ABCC5, C9orf72, ATP7A, RENBP, PXK, LYRM4, NDUFA7, CCDC47, ADI1, PEX11B, COIL, WNK4, RTKN, SLC35A4, SHISA5,
FGF5, MRPL40, ATP23, FHIT, MMP2, PARD6A, LPAR4, FCHSD2, NCOA3, LSM14B, DVL2, SLC25A10, BRINP3, PLIN3, PLPPR1, SALL2, NMNAT1, CCDC83, PRIMPOL, RGS12, ZMAT2, CPZ, TRMT11, ZC3HAV1L, DHRS3,
VAT1, MS4A10, MACROD1, GALM, ATXN7L2, GABRB2, DCUN1D1, HPS3, RHOB, CCKAR, IRX2, SPECC1L, SLC38A4, TPD52, DRAM1, ZIC3, CSMD3, TMC6, MARK2, SHC3, SCGB3A1, KCNH5, NTPCR, FDXR, SLC22A7,
GTF2IRD2, DNAJC6, SMPD2, NARF, PRCC, MSL1, PCGF6, MRM2, TRIB2, NANOG, CRTC2, POLR3G, NCBP3, FCGR2A, MTHFD1, CDH1, CDK2AP1, GLUL, RANBP1, HAND1, IRS4, SLCO2A1, TMEM37, MAX, MED26,
SS18, KLF6, VRTN, LIMA1, MRS2, CAMK2D, SUPT6H, LEFTY1, SLC25A21, MTHFD2L, TPGS1, ART1, MMP25, TNRC18, TCF12, MYO1C, CLDN3, FOXE3, AMOTL2, DARS2, MCAT, RARS1, SIRT1, MPIG6B, MRPL39,
SEL1L2, CEP89, H2BC13, S1PR5, ZBTB38, OAS1, RPS6KA5, REXO2, RPS7, POLR1D, PAK1, PAICS, IPO13, SLC6A14, SPHK2, PPTC7, PRSS50, CAVIN3, WAPL, SEC16A, GMEB1, HEXB, SHF, TCF21, CARD19,
NABP1, GLI2, MAP4K4, MATN3, PADI2, FAM171B, DUSP14, CISD3, HARS2, RPS12, TMC7, POLR3GL, SHISA4, IL17RD, TEX264, ZNF148, PLAA, IPO7, FAM53C, MINDY3, SPACA5, MDC1, SUMF1, KCNK5, HSF4,
AASDHPPT, MPHOSPH10, SIX6, AP1G1, TRIM69, VAMP4, MKKS, LOC646862, NEK9, PAM, SLC25A40, LOC101929327, TUBA4A, RFESD, DOK5, SLC75A1, RPL22, HTRA2, P3H1, BTF3L4, CLYBL, C9orf78, TRPM4, LY75, MOCOS,
PALM2AKAP2, TOP2A, FOXJ1, MADD, HOXB1, DNAJC14, ATP10D, GRM8, EEF2KMT, BACE1, SPINT4, SLC25A3, ZYG11B, AIFM1, ZSCAN5B, NECTIN1, ZNF668, PLPP1, ZIC5, PTP4A1, DUOXA1, PPP1R10, ZDHHC4, CCDC120, ANXA11,
TIMP1, SUPT7L, RRAGD, NR1H3, LGALS13, TESK2, FLJ45832, GRAMD2B, RNF139, KPNA4, FRA10AC1, MAZ, H3C1, ARK2N, PSAT1, KLHL20, TTC1, TNPO3, EFNB2, CFAP298, SDHD, AP3B2, UBALD2, LBX1, KRTAP13-1,
JOSD1, PDK1, HM13, MSX1, CTU2, RGCC, FRAT2, JOSD2, MYBL2, IFT88, COX5A, FGFBP1, FRAT1, INTS7, WDR55, ST6GALNAC3, LRRIQ4, RNASE12, OR5V1, CUZD1, FSD2, PCDHGB2, OSTF1, ACTRT3, LMBR1,
CTNNA2, TSPAN32, ZSCAN22, SLC37A1, VGLL4, DNASE2, ARHGEF28, CREB3, IGF2BP2, SF3A2, LY6G6C, OR8D4, RPS14, XPO7, TNFAIP6, SLC39A3, ATAD2, HTT, FBF1, ZIC2, BAIAP2, NKAIN4, GPR21, PLPP4, TRIR,
YAF2, AARD, NABP2, SMARCA2, KNG1, CRIP2, CACNB4, PDE1B, FAM174C, ICMT, TULP4, BNIP3, MED11, ASRGL1, TLX1, BMERB1, PKD2, UNK, RBPJ, KCNJ9, EPB41L1, SRRM4, KLF7, VWA7, HOXA9,
JAG2, RAP2B, JUND, WDR6, LONRF1, ZBTB22, OSR1, WASHC4, IFRD2, DNAJC8, CBX8, RSPO4, TRIM27, ACCS, ADRB3, ERAS, VARS2, TENT5B, ZNF827, SNX16, SCAP, ODAD3, HYAL1, INTS10, FBXO15,
NUMA1, SCARB1, AIF1, CYYR1, ZNF202, FABP1, SLC39A13, ZHX2, THRB, TUBB3, PIGO, USP33, PRR19, FAAP24, TBXT, FAM76B, ADRA2A, MON2, SPAST, LSM10, SYT3, TMSB4X, GYPA, TIMM29, RHBDD2,
TNFRSF1B, SLC35E2B, SOCS3, TRIM13, CPXM2, REL, ZKSCAN1, CDA, CLIP3, GABRP, GPR19, CCDC63, MFAP3, PLCB3, LARP7, PLEKHA7, DGKZ, TUBGCP2, FAM149B1, SCAMP1, NKX2-1, CD1D, ADAMTS4, MTRES1, DBNDD1,
SALL3, CHCHD1, TOP1, ATXN7L1, EPC2, EEF2K, AGMAT, SUPT16H, AMHR2, PKNOX1, ITGA7, KANK4, SNAI3, CACNB3, CDKN2C, TPST2, HOXA10, DNAJC13, INHA, RNF220, RALGAPA1, RBM34, PURA, VAMP1, TTL,
PHYHIP, ACOT1, UBA6, RAB33B, PTPN18, COX7A2, DLL3, ZNF526, MEIS2, ZNF346, TANGO6, SOCS7, ADAM12, ROR1, ADAP2, PTGER1, POFUT3, PTPRD, UNC5C, CETN3, UBE2G1, MEAF6, TSLIG2, SECISBP2, AGRP,
CERS6, AP3B1, ARHGAP18, YWHAG, VPS52, FGFR4, FBXL18, LRRC42, PRDX2, DHX32, DIS3, FGF17, CHRNA4, RPS6KA1, CCDC187, NCAPD3, IMPA2, B4GALT7, OLIG3, UBE2M, RAB8B, ANKRD10, CGGBP1, TMEM186, TCL1A

Link: http://www.ncbi.nlm.nih.gov/gene/5460
